Organism: Homo sapiens
Source: ScType database
Tissue: Muscle

Expressed markers (15):
AC004014.3, ADGRA1, CHRDL2, CTB-175P5.4, ENPP7P10, ERFE, GDPD4, MAPK15, MYEOV, PAX7, RGR, RP11-320P7.2, RP11-706J10.1, TACR3, USP44

Cell type: Satellite cells, Muscle
